# regulation of vascular endothelial cell proliferation

Organism: Homo sapiens
Source: Harmonizome dataset GO Biological Process Annotations 2023
Set type: biological process
Association: gene-biological process associations from curated gene annotations
Measurement: association by literature curation

Genes (19):
- ADAM17 (ADAM metallopeptidase domain 17)
- AKT3 (AKT serine/threonine kinase 3)
- APLN (apelin)
- CCL2 (C-C motif chemokine ligand 2)
- COL4A3 (collagen type IV alpha 3 chain)
- FGF2 (fibroblast growth factor 2)
- FGFR1 (fibroblast growth factor receptor 1)
- FLT1 (fms related receptor tyrosine kinase 1)
- HMGB1 (high mobility group box 1)
- IGF2 (insulin like growth factor 2)
- ITGA4 (integrin subunit alpha 4)
- MDK (midkine)
- MEF2C (myocyte enhancer factor 2C)
- PDPK1 (3-phosphoinositide dependent protein kinase 1)
- PLCG1 (phospholipase C gamma 1)
- PPARG (peroxisome proliferator activated receptor gamma)
- PSG1 (pregnancy specific beta-1-glycoprotein 1)
- SIRT6 (sirtuin 6)
- SLC39A9 (solute carrier family 39 member 9)

Link: http://amigo.geneontology.org/amigo/term/GO_1905562
